Organism: Homo sapiens
Source: Enrichr library PFOCR Pathways 2023
Set type: genes read from a pathway figure of a published paper
Resource: https://pfocr.wikipathways.org/

Genes (11):
IDI1, MVK, HMGCR, ACAT3, HMGCS1, ACAT2, IDI2, ACAT1, HMGCS2, FDPS, GGPS1

Set: PMC6506890 F4
Study: PMC6506890
